gga-miR-6677-3p
Gallus gallus, miRDB v6.0

Method: targets predicted by MirTarget, scored from 50 to 100; a score above 80 is most likely real

Predicted targets, score 80 to 90 (92):
- ABLIM2 (actin binding LIM protein family member 2)
- ACPP (acid phosphatase, prostate)
- ADAM12 (ADAM metallopeptidase domain 12)
- ADAT1 (adenosine deaminase, tRNA specific 1)
- AGPAT4 (1-acylglycerol-3-phosphate O-acyltransferase 4)
- ANKRD17 (ankyrin repeat domain 17)
- ANO5 (anoctamin 5)
- ARHGAP39L (Rho GTPase activating protein 39 like)
- BEND5 (BEN domain containing 5)
- BRD3 (bromodomain containing 3)
- C16orf52 (C16orf52 homolog)
- C6orf106 (C6orf106 homolog)
- CALN1 (calneuron 1)
- CAMK1D (calcium/calmodulin dependent protein kinase ID)
- CDH11 (cadherin 11)
- CHST3 (carbohydrate sulfotransferase 3)
- CLSPN (claspin)
- COMMD10 (COMM domain containing 10)
- DCT (dopachrome tautomerase)
- DECR2 (2,4-dienoyl-CoA reductase 2, peroxisomal)
- DR1 (down-regulator of transcription 1)
- E2F7 (E2F transcription factor 7)
- EIF2B3 (eukaryotic translation initiation factor 2B subunit gamma)
- ELFN2 (extracellular leucine rich repeat and fibronectin type III domain containing 2)
- ERI2 (ERI1 exoribonuclease family member 2)
- FAM168B (family with sequence similarity 168 member B)
- FAM171A1 (family with sequence similarity 171, member A1)
- FBXL5 (F-box and leucine rich repeat protein 5)
- FBXO45 (F-box protein 45)
- FRMD1 (FERM domain containing 1)
- GBGT1 (globoside alpha-1,3-N-acetylgalactosaminyltransferase 1)
- GDNF (glial cell derived neurotrophic factor)
- GMDS (GDP-mannose 4,6-dehydratase)
- GPCPD1 (glycerophosphocholine phosphodiesterase 1)
- GSL (glutamine synthetase-like)
- HDAC2 (histone deacetylase 2)
- HEPH (hephaestin)
- HMGXB3 (HMG-box containing 3)
- IDH1 (isocitrate dehydrogenase (NADP(+)) 1, cytosolic)
- IGSF5 (immunoglobulin superfamily member 5)
- INSIG1 (insulin induced gene 1)
- KCNH8 (potassium voltage-gated channel subfamily H member 8)
- KIAA0232 (KIAA0232)
- LMBRD2 (LMBR1 domain containing 2)
- LMO3 (LIM domain only 3)
- LOC100857573 (dual specificity protein phosphatase 13 isoform MDSP-like)
- LPIN2 (lipin 2)
- MAN2A1 (mannosidase alpha class 2A member 1)
- MAP2 (microtubule associated protein 2)
- MARCHF4 (membrane associated ring-CH-type finger 4)
- MCRIP1 (MAPK regulated corepressor interacting protein 1)
- MED13L (mediator complex subunit 13L)
- NFATC2 (nuclear factor of activated T-cells 2)
- NFKBIZ (NFKB inhibitor zeta)
- NKIRAS2 (NFKB inhibitor interacting Ras like 2)
- OGFRL1 (opioid growth factor receptor like 1)
- OTUD3 (OTU deubiquitinase 3)
- PABPC1 (poly(A) binding protein cytoplasmic 1)
- PAX5 (paired box 5)
- PEDS1 (plasmanylethanolamine desaturase 1)
- PHF21A (PHD finger protein 21A)
- PLCXD2 (phosphatidylinositol specific phospholipase C X domain containing 2)
- PP2D1 (protein phosphatase 2C like domain containing 1)
- PTBP2 (polypyrimidine tract binding protein 2)
- RNF165 (ring finger protein 165)
- RPH3A (rabphilin 3A)
- RPIA (ribose 5-phosphate isomerase A)
- RTN4RL1 (reticulon 4 receptor like 1)
- SAMHD1 (SAM and HD domain containing deoxynucleoside triphosphate triphosphohydrolase 1)
- SESN1 (sestrin 1)
- SIK2 (salt inducible kinase 2)
- SLC38A4 (solute carrier family 38 member 4)
- SLX4 (SLX4 structure-specific endonuclease subunit homolog)
- SNAP29 (synaptosome associated protein 29)
- ST13 (ST13 Hsp70 interacting protein)
- STOX2 (storkhead box 2)
- STX19 (syntaxin 19)
- TASOR2 (transcription activation suppressor family member 2)
- TMC1 (transmembrane channel like 1)
- TMEM170A (transmembrane protein 170A)
- TMEM174 (transmembrane protein 174)
- TMEM271 (transmembrane protein 271)
- TOR2A (torsin family 2 member A)
- TRAPPC13 (trafficking protein particle complex 13)
- TRHDE (thyrotropin releasing hormone degrading enzyme)
- TUBB1 (tubulin beta 1 class VI)
- TWF2 (twinfilin actin binding protein 2)
- UBFD1 (ubiquitin family domain containing 1)
- USE1 (unconventional SNARE in the ER 1)
- WDR89 (WD repeat domain 89)
- XKR6 (XK related 6)
- ZXDC (ZXD family zinc finger C)

Predicted targets, score 90 to 100 (29):
RALGAPB, TEK, CAPN15, GARRE1, USP31, HMG20A, HSPA9, NEUROD4, TRDMT1, PDXK, GZMK, PLXDC2, KCNK9, PTMA, GPS1, TMLHE, PPA2, VGLL3, OSBPL6, KDM5B, AVL9, GPD1L2, LOC101748867, EML5, TSHZ2,
CHIC1, SYT1, CCDC174, CRTC1

Transcript models since retired from RefSeq, score 80 or more (110):
- XM_015300095
- XM_015278844
- XM_015289328
- XM_416410
- XM_015280618
- XM_015298164
- XM_015276553
- XM_015298163
- XM_015298146
- XM_015289330
- XM_015289332
- XM_004941184
- XM_015288338
- XM_015298167
- XM_415449
- XM_015278728
- XM_015289331
- XM_015288813
- XM_015278951
- XM_015277346
- XM_015275478
- XM_015298140
- XM_015276555
- XM_015284266
- XM_004942428
- XM_015280388
- XM_015298169
- XM_004937722
- XM_015289319
- XM_015288805
- XM_015287498
- XM_015298171
- XM_015276556
- XM_015278895
- XM_015288333
- XM_004937965
- XM_015289323
- XM_015292470
- XM_004937725
- XM_004941182
- XM_015294008
- XM_421367
- XM_015281183
- XM_015297698
- XM_015298168
- XM_015284265
- XM_015286157
- XM_004948010
- XM_004941185
- XM_004945922
- XM_004943816
- XM_015292023
- XM_015294631
- XM_004941065
- XM_015289342
- XM_015281385
- XM_015277532
- XM_015294568
- XM_015289333
- XM_015280293
- XM_015289327
- XM_004945607
- XM_015275538
- XM_015289325
- XM_015288794
- XM_015278282
- XM_004945923
- XM_015289340
- XM_015298150
- XM_015283299
- XM_015300057
- XM_015279761
- XM_015298145
- XM_015289322
- XM_015294629
- XM_015278735
- XM_004942430
- XM_015279150
- XM_004947487
- XM_015298166
- XM_015278687
- XM_004947259
- XM_004943815
- XM_015284267
- XM_015292024
- NM_001031443
- XM_015292833
- XM_004937731
- XM_015297864
- XM_015292831
- XM_004937723
- XM_015289339
- XM_015288799
- XM_015298143
- XM_015298144
- XM_015289318
- XM_015278775
- XM_015292829
- XM_015293332
- XM_015289329
- XM_015289550
- XM_004936919
- XM_015294372
- XM_015292837
- XM_015288343
- XM_015277531
- XM_004940528
- XM_015292832
- XM_015298170
- XM_015289334
